Relations of Homo sapiens SLC45A4 in curated interaction databases, through Pathway Commons

SLC45A4 interacts with ANKLE2 (BioGRID) [PMID 33961781]; EGFR (BioGRID) [PMID 28065597]; GPR35 (IntAct/BioGRID) [PMID 28298427]; PSMD9 (IntAct) [PMID 25009770]; SNF8 (BioGRID) [PMID 33961781]; TACSTD2 (BioGRID) [PMID 33961781]; UBQLN1 (BioGRID) [PMID 33961781]; UBQLN4 (BioGRID) [PMID 33961781]; VIRMA (BioGRID) [PMID 29507755]; VPS25 (BioGRID) [PMID 33961781]; YTHDC1 (BioGRID) [PMID 34048709].